Relations of Homo sapiens CHN1 in MSigDB transcription factor motif sets, through Pathway Commons

CHN1 has its expression controlled by FOXC1; FOXO4; GFI1; HLF; MEF2A; MYB; RUNX2; SOX9; SREBF1; SRY.